# pre-B cell differentiation (GO:0002329)

Organism: Mus musculus
Source: miEAA, GO Annotations indirect mature

microRNAs (14):
- mmu-miR-122-5p
- mmu-miR-128-3p
- mmu-miR-129-5p
- mmu-miR-17-5p
- mmu-miR-181a-5p
- mmu-miR-1897-5p
- mmu-miR-223-3p
- mmu-miR-335-3p
- mmu-miR-34a-5p
- mmu-miR-34b-5p
- mmu-miR-425-5p
- mmu-miR-5101
- mmu-miR-692
- mmu-miR-758-3p
